Organism: Mus musculus
Source: Mouse Genome Informatics, Mammalian Phenotype annotations of single-gene genotypes

Genes whose perturbation gives this phenotype (73):
- Zbtb4 (zinc finger and BTB domain containing 4): Zbtb4<tm1.1(KOMP)Vlcg>/Zbtb4<tm1.1(KOMP)Vlcg>
- Glycam1 (glycosylation dependent cell adhesion molecule 1): Glycam1<tm1.1(KOMP)Vlcg>/Glycam1<+>
- Rab5a (RAB5A, member RAS oncogene family): Rab5a<tm1b(KOMP)Wtsi>/Rab5a<tm1b(KOMP)Wtsi>
- Tppp (tubulin polymerization promoting protein): Tppp<tm1.1(KOMP)Vlcg>/Tppp<tm1.1(KOMP)Vlcg>
- Stx16 (syntaxin 16): Stx16<tm1b(KOMP)Wtsi>/Stx16<tm1b(KOMP)Wtsi>
- Rnf13 (ring finger protein 13): Rnf13<tm1.1(KOMP)Vlcg>/Rnf13<tm1.1(KOMP)Vlcg>
- Postn (periostin, osteoblast specific factor): Postn<tm1.1(KOMP)Vlcg>/Postn<tm1.1(KOMP)Vlcg>
- Myh1 (myosin, heavy polypeptide 1, skeletal muscle, adult): Myh1<tm1b(KOMP)Wtsi>/Myh1<tm1b(KOMP)Wtsi>
- Serpinb5 (serine (or cysteine) peptidase inhibitor, clade B, member 5): Serpinb5<tm1b(KOMP)Wtsi>/Serpinb5<tm1b(KOMP)Wtsi>
- Cp (ceruloplasmin): Cp<tm1b(KOMP)Wtsi>/Cp<tm1b(KOMP)Wtsi>
- Chn1 (chimerin 1): Chn1<tm1.1(KOMP)Vlcg>/Chn1<tm1.1(KOMP)Vlcg>
- Jam3 (junction adhesion molecule 3): Jam3<tm1.1(KOMP)Vlcg>/Jam3<+>
- Ap4e1 (adaptor-related protein complex AP-4, epsilon 1): Ap4e1<tm1b(KOMP)Wtsi>/Ap4e1<tm1b(KOMP)Wtsi>; Ap4e1<em1(IMPC)J>/Ap4e1<+>; Ap4e1<em1(IMPC)J>/Ap4e1<em1(IMPC)J>
- Hsf1 (heat shock factor 1): Hsf1<tm1.1(KOMP)Vlcg>/Hsf1<+>
- Slc8a3 (solute carrier family 8 (sodium/calcium exchanger), member 3): Slc8a3<tm1.1(KOMP)Vlcg>/Slc8a3<tm1.1(KOMP)Vlcg>
- Ptpru (protein tyrosine phosphatase receptor type U): Ptpru<tm1.1(KOMP)Vlcg>/Ptpru<tm1.1(KOMP)Vlcg>
- Slc1a3 (solute carrier family 1 (glial high affinity glutamate transporter), member 3): Slc1a3<tm1.1(KOMP)Mbp>/Slc1a3<+>
- Trip13 (thyroid hormone receptor interactor 13): Trip13<em1(IMPC)J>/Trip13<em1(IMPC)J>
- Zfyve26 (zinc finger, FYVE domain containing 26): Zfyve26<em1(IMPC)J>/Zfyve26<em1(IMPC)J>
- Rbm4b (RNA binding motif protein 4B): Rbm4b<tm1.1(KOMP)Vlcg>/Rbm4b<tm1.1(KOMP)Vlcg>
- Ccl26 (C-C motif chemokine ligand 26): Ccl26<tm1.1(KOMP)Vlcg>/Ccl26<tm1.1(KOMP)Vlcg>
- Ncald (neurocalcin delta): Ncald<tm1.1(KOMP)Vlcg>/Ncald<tm1.1(KOMP)Vlcg>
- Mag (myelin-associated glycoprotein): Mag<tm1.1(KOMP)Vlcg>/Mag<tm1.1(KOMP)Vlcg>
- Heyl (hairy/enhancer-of-split related with YRPW motif-like): Heyl<tm1b(KOMP)Wtsi>/Heyl<tm1b(KOMP)Wtsi>
- Tmod2 (tropomodulin 2): Tmod2<tm1b(KOMP)Wtsi>/Tmod2<tm1b(KOMP)Wtsi>
- Foxo3 (forkhead box O3): Foxo3<tm1.1(KOMP)Vlcg>/Foxo3<tm1.1(KOMP)Vlcg>
- Pkp4 (plakophilin 4): Pkp4<tm1b(EUCOMM)Wtsi>/Pkp4<tm1b(EUCOMM)Wtsi>
- P2rx7 (purinergic receptor P2X, ligand-gated ion channel, 7): P2rx7<tm1.1(P2RX7)Jde>/P2rx7<tm2.1(P2RX7*)Jde> PMID:29079688
- Vsig4 (V-set and immunoglobulin domain containing 4): Vsig4<tm1b(EUCOMM)Hmgu>/Vsig4<tm1b(EUCOMM)Hmgu>
- Rab27b (RAB27B, member RAS oncogene family): Rab27b<tm1b(KOMP)Wtsi>/Rab27b<tm1b(KOMP)Wtsi>
- Loxl1 (lysyl oxidase-like 1): Loxl1<tm1.1(KOMP)Vlcg>/Loxl1<tm1.1(KOMP)Vlcg>
- Hsd17b1 (hydroxysteroid (17-beta) dehydrogenase 1): Hsd17b1<tm1.1(KOMP)Vlcg>/Hsd17b1<tm1.1(KOMP)Vlcg>
- Abca7 (ATP-binding cassette, sub-family A member 7): Abca7<tm2b(EUCOMM)Hmgu>/Abca7<tm2b(EUCOMM)Hmgu>
- Pitx3 (paired-like homeodomain transcription factor 3): Pitx3<tm1.1(KOMP)Vlcg>/Pitx3<tm1.1(KOMP)Vlcg>
- Ppp1r9b (protein phosphatase 1, regulatory subunit 9B): Ppp1r9b<tm1.1(KOMP)Vlcg>/Ppp1r9b<tm1.1(KOMP)Vlcg>
- Otc (ornithine transcarbamylase): Otc<spf>/Y
- Cbln3 (cerebellin 3 precursor protein): Cbln3<tm1.1(KOMP)Vlcg>/Cbln3<+>
- Kif3c (kinesin family member 3C): Kif3c<tm1.1(KOMP)Vlcg>/Kif3c<+>
- Ghrl (ghrelin): Ghrl<tm1Rgs>/Ghrl<tm1Rgs> PMID:19666521
- Dcaf10 (DDB1 and CUL4 associated factor 10): Dcaf10<tm1.1(KOMP)Vlcg>/Dcaf10<tm1.1(KOMP)Vlcg>
- Fastkd5 (FAST kinase domains 5): Fastkd5<em1(IMPC)J>/Fastkd5<em1(IMPC)J>
- Efna4 (ephrin A4): Efna4<tm1.1(KOMP)Vlcg>/Efna4<tm1.1(KOMP)Vlcg>
- Dnajc14 (DnaJ heat shock protein family (Hsp40) member C14): Dnajc14<tm1.1(KOMP)Vlcg>/Dnajc14<tm1.1(KOMP)Vlcg>
- Zfp689 (zinc finger protein 689): Zfp689<tm1.1(KOMP)Vlcg>/Zfp689<tm1.1(KOMP)Vlcg>
- Tpgs2 (tubulin polyglutamylase complex subunit 2): Tpgs2<tm1.1(KOMP)Vlcg>/Tpgs2<tm1.1(KOMP)Vlcg>
- Zzef1 (zinc finger, ZZ-type with EF hand domain 1): Zzef1<tm2.1(KOMP)Vlcg>/Zzef1<tm2.1(KOMP)Vlcg>
- Gimap6 (GTPase, IMAP family member 6): Gimap6<tm1b(KOMP)Wtsi>/Gimap6<tm1b(KOMP)Wtsi>
- Rasa3 (RAS p21 protein activator 3): Rasa3<tm1b(KOMP)J>/Rasa3<+>
- Rabac1 (Rab acceptor 1 (prenylated)): Rabac1<tm1.1(KOMP)Vlcg>/Rabac1<tm1.1(KOMP)Vlcg>
- Tlcd5 (TLC domain containing 5): Tlcd5<tm1.1(KOMP)Vlcg>/Tlcd5<tm1.1(KOMP)Vlcg>
- Dnaaf2 (dynein, axonemal assembly factor 2): Dnaaf2<tm1.1(KOMP)Vlcg>/Dnaaf2<+>
- Cldn19 (claudin 19): Cldn19<tm1.1(KOMP)Vlcg>/Cldn19<tm1.1(KOMP)Vlcg>
- Acsf2 (acyl-CoA synthetase family member 2): Acsf2<tm1.1(KOMP)Vlcg>/Acsf2<tm1.1(KOMP)Vlcg>
- Rimklb (ribosomal modification protein rimK-like family member B): Rimklb<tm1.1(KOMP)Vlcg>/Rimklb<tm1.1(KOMP)Vlcg>
- Ipp (IAP promoted placental gene): Ipp<tm1.1(KOMP)Vlcg>/Ipp<tm1.1(KOMP)Vlcg>
- Prom2 (prominin 2): Prom2<tm1.1(KOMP)Vlcg>/Prom2<tm1.1(KOMP)Vlcg>
- Slc8b1 (solute carrier family 8 (sodium/lithium/calcium exchanger), member B1): Slc8b1<em1(IMPC)J>/Slc8b1<em1(IMPC)J>
- Scamp5 (secretory carrier membrane protein 5): Scamp5<tm1.1(KOMP)Vlcg>/Scamp5<+>
- Slc5a5 (solute carrier family 5 (sodium iodide symporter), member 5): Slc5a5<tm1b(KOMP)Wtsi>/Slc5a5<tm1b(KOMP)Wtsi>
- Dnajb12 (DnaJ heat shock protein family (Hsp40) member B12): Dnajb12<tm1.1(KOMP)Vlcg>/Dnajb12<+>
- Limch1 (LIM and calponin homology domains 1): Limch1<tm1b(EUCOMM)Hmgu>/Limch1<tm1b(EUCOMM)Hmgu>
- Lrrc7 (leucine rich repeat containing 7): Lrrc7<tm1.1Mabk>/Lrrc7<tm1.1Mabk> PMID:22072671
- Dixdc1 (DIX domain containing 1): Dixdc1<tm1.1(KOMP)Vlcg>/Dixdc1<+>
- Slc6a5 (solute carrier family 6 (neurotransmitter transporter, glycine), member 5): Slc6a5<m1J>/Slc6a5<+> PMID:22272310
- Tmem79 (transmembrane protein 79): Tmem79<tm1.1(KOMP)Wtsi>/Tmem79<tm1.1(KOMP)Wtsi>
- Kcnc3 (potassium voltage gated channel, Shaw-related subfamily, member 3): Kcnc3<em1(IMPC)J>/Kcnc3<em1(IMPC)J>
- Dnaja4 (DnaJ heat shock protein family (Hsp40) member A4): Dnaja4<tm1b(KOMP)Wtsi>/Dnaja4<tm1b(KOMP)Wtsi>
- Ghrhr (growth hormone releasing hormone receptor): Ghrhr<tm1.1(KOMP)Vlcg>/Ghrhr<tm1.1(KOMP)Vlcg>
- Npm3 (nucleoplasmin 3): Npm3<tm1.1(KOMP)Vlcg>/Npm3<tm1.1(KOMP)Vlcg>
- Tmem151b (transmembrane protein 151B): Tmem151b<tm1b(KOMP)Wtsi>/Tmem151b<tm1b(KOMP)Wtsi>
- Plekha3 (pleckstrin homology domain containing A3): Plekha3<tm1.1(KOMP)Vlcg>/Plekha3<tm1.1(KOMP)Vlcg>
- Pibf1 (progesterone immunomodulatory binding factor 1): Pibf1<tm1.1(KOMP)Vlcg>/Pibf1<+>
- Lrrc49 (leucine rich repeat containing 49): Lrrc49<tm1b(EUCOMM)Wtsi>/Lrrc49<+>

Further genes annotated to more specific terms (71):
Nos1, Fah, Hcrtr2, Nos2, Bmal1, St3gal4, Per2, Kcna2, If1, Hnmt, Map6, Npy2r, Per1, Nalcn, mpc276H, Per3, Tfap2b, Maoa, Ebf2, Npas2, Ube3a, Kcnc2, Ccdc7a, Slc18a2, Qrfp,
Lep, Upf3b, Slc6a4, Cadps2, Mchr1, Lta, dntm, Il10, Meis1, Kcnb2, Sik3, mpc267H, Hlb130, Gria2, Mbnl2, Ptchd1, Gria3, Atp1a3, Hcrt, Npsr1, Btbd9, Fgf2, Slpl, Chrnb2, Tshr,
Vamp2, Hprt1, Cacna1g, Hoxb8, Slc2a1, Clock, Frrs1l, Fosb, Tmub1, Hsd17b2, Adcy3, Fos, Dlgap3, Prnp, Tnfrsf1a, Cacna1b, Chrm3, Tnfrsf1b, Il6, Tph2, Tnf

Phenotype: abnormal sleep behavior
any anomaly in the actions, reactions, or performance of an organism during a periodic, readily reversible state of reduced awareness and metabolic activity
Identifier: MP:0011396
Synonyms: abnormal sleep behaviour
Parent terms: is a abnormal rhythmic behavior
Child terms with annotated genes: abnormal sleep pattern (68); abnormal sleep duration (17)
